Organism: Homo sapiens
Source: Harmonizome
Sets of proteins participating in pathways from Reactome, updated for 2024

## Mineralocorticoid biosynthesis
Genes: CGA, CYP11B2, CYP21A2, HSD3B1, HSD3B2, LHB

## Fibronectin matrix formation
Genes: CEACAM1, CEACAM6, CEACAM8, FN1, ITGA5, ITGB1

## Acyl chain remodeling of CL
Genes: HADHA, HADHB, LCLAT1, PLA2G4A, PLA2G6, TAFAZZIN

## Beta oxidation of octanoyl-CoA to hexanoyl-CoA
Genes: ACADM, ECHS1, HADH, HADHA, HADHB

## Sodium-coupled phosphate cotransporters
Genes: SLC20A1, SLC20A2, SLC34A1, SLC34A2, SLC34A3

## Acetylcholine inhibits contraction of outer hair cells
Genes: CHRNA10, CHRNA9, KCNMA1, KCNMB1, KCNN2


Collection: Reactome Pathways 2024
